Homocystinuria
Homo sapiens, Enrichr library Rare Diseases GeneRIF ARCHS4 Predictions

Set type: genes associated with a disease
Resource: https://www.ncbi.nlm.nih.gov/gene/about-generif

Genes (200):
SLC22A1, MST1, C2, TSKU, RP4-608O15.3, ENTPD5, GJB1, SERPINA7, CYP2C18, FCN2, RP11-35N6.6, UGT1A9, SLC28A1, HRG, ACSM2B, CYP2A6, UGT2B7, ARG1, RBP4, CFHR2, AMBP, ORM1, FGB, HPD, APOC4-APOC2,
ITIH2, C8B, POR, PGLYRP2, CYP2C9, HGD, F9, SEC16B, C6, APOH, HAO1, PKLR, SAA4, F2, C3P1, TMPRSS6, SLCO1B1, APOC4, SLC39A14, AFM, CFHR3, C8A, TFR2, EPHX1, ALDH4A1,
HPR, PRODH2, CFI, CYP4F2, NR1H4, ALB, ITIH3, APCS, ORM2, PCK2, ALDH1L1, CYP4A11, SERPINC1, BHMT2, C4B, ACSM2A, KNG1, VTN, OTC, SERPINA4, PLGLB2, FGG, SLC25A47, F12, C1S,
GLYATL1, ACOT12, PROC, GLYCTK, BHMT, GYS2, GLYAT, CPB2, AGXT2, TF, ABCC6, ASGR2, CFH, ITIH1, SERPINF2, CFB, APOC3, ABCG8, GPAM, SERPIND1, MTARC2, PCK1, EHHADH, APOC1, F7,
SERPINA1, KLKB1, UROC1, PLG, HPX, CFHR5, FGA, CES1, FTCD, MLXIPL, SLC22A7, C4A, SERPING1, PC, G6PC1, BAAT, C1R, AGXT, ACOX2, SERPINA10, C3, DPYS, LPA, INHBC, A1CF,
CYP4A22, RP5-966M1.6, MTND4P20, CYP8B1, ADH1A, MGST1, CFHR1, HYAL1, UGT2B10, FETUB, AADAC, CFHR4, SHMT1, HGFAC, ADH4, BOK, SULT2A1, C4BPA, PIPOX, SLC10A1, HSD17B6, ACSM5, ADH6, MBL2, CYP2D6,
F11, ANGPTL3, SERPINF1, APOF, HAO2, RBP5, RETSAT, AOX1, RARRES2, TAT, SERPINA11, MASP2, GNMT, ACO1, HP, CYP2E1, SLC2A2, GPT, MAT1A, DMGDH, APOC2, CYP2C8, TDO2, ABCB4, UGT1A4,
UGT2B4, ABCB11, ITIH4, APOA5, SLC38A3, PAH, HABP2, C9, ADH1C, F13B, AGT, ADH1B, FMO3, UGT2B15, C5, GBP7, ABCG5, ACSS2, NR1I2, AKR1C4, FGL1, UGT1A3, ASGR1, ANG, HPN
